Organism: Caenorhabditis elegans
Source: WormEnrichr library Coexpression Predicted GO Cellular Component 2018
Set type: genes predicted for the term from their co-expression with genes already linked to it

Genes (94):
cyn-11, ssup-72, dss-1, gut-2, snrp-3, lin-54, cks-1, lin-37, rsp-6, snr-5, snu-13, eelo-1, rnp-2, mis-12, phip-1, snr-4, arv-1, dlc-1, snr-1, csc-1, hel-1, tipn-1, bub-3, rpb-7, cyb-1,
kbp-2, cyn-12, C08B6.8, spcs-2, baf-1, pmlr-1, lin-65, hsb-1, rpb-10, kbp-4, kbp-1, dib-1, lido-9, rfc-3, rpb-5, pcn-1, cpf-2, ska-1, rbm-22, ZK856.11, sftb-6, cdl-1, sut-6, mrg-1, rbx-1,
rsp-2, rnp-3, rsp-4, mdt-18, rpb-6, fndc-1, ung-1, tbb-2, lsm-1, T07F10.3, grp-1, blos-4, glb-26, T01C3.2, dscc-1, Y48A6B.3, taf-10, mei-1, mdf-2, apc-11, repo-1, snr-2, orc-2, smo-1, lsm-4,
bud-31, rtfo-1, snr-6, ubc-9, dpy-30, htz-1, crn-1, ran-1, bir-1, Y57E12AL.6, rpb-12, kbp-3, dnj-23, snr-3, rpb-8, T19H12.2, elof-1, elb-1, dhfr-1

Gene list: DNA-directed RNA polymerase II, core complex (GO:0005665)
